Medulloblastoma
Homo sapiens, Enrichr library Rare Diseases AutoRIF ARCHS4 Predictions

Set type: genes associated with a disease
Resource: https://amp.pharm.mssm.edu/geneshot/

Genes (200):
ABCC1, ABL1, ACIN1, ACTN1, ACTN4, ADAM9, AKT1, ANKRD52, ANLN, AP3D1, APH1A, ARHGAP35, ASXL1, ATRN, ATXN2L, BAG6, BLTP2, CAD, CALR, CANX, CARM1, CCAR2, CDC42BPB, CENPB, CHD4,
CHPF2, CKAP4, CKAP5, CLIC4, CMTR1, CNOT1, CNOT12, CPSF7, CTNNA1, DAG1, DDB1, DHX37, DIDO1, DVL3, DYNC1H1, EEF2, EIF3B, EIF4G1, EPB41L2, ERF, EVC, EXT1, FAM168B, FBXL19, FKBP10,
FLNA, FOXM1, FRMD6, FSCN1, FSTL1, FUBP3, FUS, GALNT2, GANAB, GATAD2A, GCN1, GPR107, GTF3C1, H2AX, HCFC1, HDGF, HDLBP, HIRA, HNRNPL, HNRNPU, HNRNPUL1, HTT, HUWE1, ICMT, ILF3,
INCENP, INPPL1, INTS1, IPO5, IPO7, ISY1-RAB43, ITGB1, ITGB5, KDM5C, KHSRP, KIFC1, KIRREL1, KPNB1, LAMB1, LAMB2, LAMC1, LARP1, LASP1, LMNB1, LMNB2, LRP1, LRRC59, MLEC, MOGS, MPRIP,
MRC2, MYH9, MYO1C, MYOF, NACC1, NCAPD2, NCOR2, NDST1, NFE2L1, NIBAN2, NID1, NOMO1, NOP9, NOTCH2, NSD2, NUP153, NUP205, P4HB, PDIA4, PES1, PHRF1, PIP5K1A, PKM, PLCG1, PLXNB2,
POFUT1, POFUT2, POLR2A, POM121, PRKCSH, PRKDC, PRPF8, PRRC2A, PTBP1, PTK7, PTPN11, PXDN, RAB35, RAD23B, RANGAP1, RCC2, RRBP1, SCAF1, SDF4, SEC16A, SEC61A1, SELENON, SENP3, SEPTIN9, SERPINH1,
SFPQ, SH3BP4, SH3PXD2B, SHC1, SKI, SLC12A4, SLC39A7, SLC4A2, SLC7A1, SMARCD1, SMG5, SMPD4, SND1, SNRNP200, SNX33, SPINDOC, SRCAP, SSRP1, STRN4, SUPT6H, SURF4, SYDE1, SZRD1, TAOK2, TCF20,
TCF3, TEAD1, TIMP2, TLN1, TM9SF4, TPM4, TPX2, TRAM2, TRIM28, TRIO, TRIP12, TRRAP, TTYH3, U2AF2, UBFD1, UBR4, UBTF, UGGT1, UPF1, USP5, VCP, WDR1, YKT6, ZC3H7B, ZDHHC5
